Organism: Mus musculus
Source: miEAA, NPInter mature

microRNAs (27):
mmu-miR-21a-3p, mmu-miR-10b-3p, mmu-miR-296-3p, mmu-miR-673-3p, mmu-miR-27b-3p, mmu-miR-504-5p, mmu-miR-135a-1-3p, mmu-miR-350-3p, mmu-miR-27a-3p, mmu-miR-140-3p, mmu-miR-101b-3p, mmu-miR-200c-3p, mmu-miR-135a-5p, mmu-miR-200a-3p, mmu-miR-139-3p, mmu-miR-200b-3p, mmu-miR-135b-5p, mmu-miR-335-3p, mmu-miR-10a-3p, mmu-miR-410-3p, mmu-miR-743b-3p, mmu-miR-876-3p, mmu-miR-101a-3p, mmu-miR-675-3p, mmu-miR-16-1-3p,
mmu-miR-338-3p, mmu-miR-300-3p

microRNA set: Gata3
